Organism: Homo sapiens
Source: CellMarker 2.0
Tissue: Bone marrow
Condition: normal

Marker genes (7):
- CD2 (CD2 molecule): experiment (PMID 11381374); review (PMID 33492611)
- ENPP3 (ectonucleotide pyrophosphatase/phosphodiesterase 3): reported as CD203c; experiment (PMID 10498606, 34496018)
- FCGR1BP (Fc gamma receptor Ib, pseudogene): experiment (PMID 34496018)
- Fc-epsilon RI-alpha: experiment (PMID 20591187)
- CD33 (CD33 molecule): experiment (PMID 34496018)
- KIT (KIT proto-oncogene, receptor tyrosine kinase): reported as CD117; experiment (PMID 26914980, 33147277)
- IL2RA (interleukin 2 receptor subunit alpha): reported as CD25; experiment (PMID 22790101, 26914980); review (PMID 33492611)

Cell type: Mast cell, Bone marrow
Cell Ontology: CL:0000097
Papers: The monoclonal antibody 97A6 defines a novel surface antigen expressed on human basophils and their multipotent and unipotent progenitors. Blood 1999 (PMID 10498606) | Immunohistochemical properties of bone marrow mast cells in systemic mastocytosis: evidence for expression of CD2, CD117/Kit, and bcl-x(L). Human pathology 2001 (PMID 11381374) | The antigen presentation function of bone marrow-derived mast cells is spatiotemporally restricted to a subset expressing high levels of cell surface FcepsilonRI and MHC II. BMC immunology 2010 (PMID 20591187) | Childhood mastocytosis. Current opinion in pediatrics 2012 (PMID 22790101) | Impact of centralized evaluation of bone marrow histology in systemic mastocytosis. European journal of clinical investigation 2016 (PMID 26914980) | Bone marrow microenvironments that contribute to patient outcomes in newly diagnosed multiple myeloma: A cohort study of patients in the Total Therapy clinical trials. PLoS medicine 2020 (PMID 33147277) | Pediatric Mastocytosis: Recognition and Management. American journal of clinical dermatology 2021 (PMID 33492611) | Frequency and prognostic impact of blood-circulating tumor mast cells in mastocytosis. Blood 2021 (PMID 34496018)
